benign familial infantile seizures 1
Rattus norvegicus, Rat Genome Database disease ontology annotations

A benign familial infantile epilepsy that is characterized by afebrile partial complex or generalized tonic-clonic seizures occurring between 3 and 12 months of age with a good response to medication and no neurologic sequelae and that has material basis in the BFIS1 locus mapped to chromosome 19q.

Identifier: DOID:0081114
Synonyms: benign familial infantile convulsions 1; BFIC1; BFIS1
Parent terms: is a autosomal dominant disease; is a benign familial infantile epilepsy
Evidence codes: ISO sequence orthology

Genes annotated directly (1):
- Scn2a (sodium voltage-gated channel alpha subunit 2): ISO from ClinVar
